Organism: Mus musculus
Source: miEAA, TransmiR Transcription factors precursor

microRNAs (290):
mmu-mir-130c, mmu-mir-320, mmu-mir-301b, mmu-mir-5125, mmu-mir-3082, mmu-mir-466p, mmu-mir-1843b, mmu-mir-7237, mmu-mir-3062, mmu-mir-7223, mmu-mir-7054, mmu-mir-7666, mmu-mir-1291, mmu-mir-669a-8, mmu-mir-669h, mmu-mir-669m-2, mmu-mir-339, mmu-mir-6921, mmu-mir-7663, mmu-mir-297a-2, mmu-mir-467e, mmu-mir-466b-7, mmu-mir-6948, mmu-mir-7020, mmu-mir-20a,
mmu-mir-15b, mmu-mir-3098, mmu-mir-6975, mmu-mir-3068, mmu-mir-466n, mmu-mir-3113, mmu-mir-3084-1, mmu-mir-598, mmu-mir-466b-4, mmu-mir-297a-3, mmu-mir-7084, mmu-mir-719, mmu-mir-7677, mmu-mir-146b, mmu-mir-466c-3, mmu-mir-101c, mmu-mir-1893, mmu-mir-8107, mmu-mir-6937, mmu-mir-5615-1, mmu-mir-7060, mmu-mir-3971, mmu-mir-98, mmu-mir-6928, mmu-mir-669m-1,
mmu-mir-6926, mmu-mir-5116, mmu-mir-6967-2, mmu-mir-1934, mmu-mir-106b, mmu-mir-1949, mmu-mir-669g, mmu-mir-425, mmu-mir-669a-2, mmu-mir-7059, mmu-let-7f-2, mmu-mir-191, mmu-mir-16-2, mmu-mir-7118, mmu-mir-669a-4, mmu-mir-467a-6, mmu-mir-3535, mmu-mir-467b, mmu-mir-467a-8, mmu-mir-5622, mmu-mir-7049, mmu-mir-6984, mmu-mir-7672, mmu-mir-130b, mmu-mir-467a-4,
mmu-mir-669i, mmu-mir-6960, mmu-mir-6922, mmu-mir-677, mmu-mir-7079, mmu-mir-12193, mmu-mir-8112, mmu-mir-6951, mmu-mir-669a-3, mmu-mir-7654, mmu-mir-6930, mmu-mir-669a-9, mmu-mir-6899, mmu-mir-669a-12, mmu-mir-7119, mmu-mir-19b-1, mmu-mir-6955, mmu-mir-3572, mmu-mir-140, mmu-mir-155, mmu-mir-484, mmu-mir-3473d, mmu-mir-7070, mmu-let-7i, mmu-mir-423,
mmu-mir-8092, mmu-mir-297b, mmu-mir-7013, mmu-mir-7006, mmu-mir-466m, mmu-mir-466b-3, mmu-mir-7038, mmu-mir-1839, mmu-mir-130a, mmu-mir-7657, mmu-mir-5136, mmu-mir-3076, mmu-mir-466b-6, mmu-mir-1892, mmu-mir-466b-8, mmu-mir-1894, mmu-mir-30c-1, mmu-mir-466e, mmu-mir-467a-7, mmu-mir-669d, mmu-mir-7042, mmu-mir-1946b, mmu-mir-3084-2, mmu-mir-688, mmu-mir-1950,
mmu-mir-7067, mmu-mir-22, mmu-mir-7008, mmu-mir-7658, mmu-mir-186, mmu-mir-669o, mmu-mir-182, mmu-mir-297a-4, mmu-mir-879, mmu-mir-92a-1, mmu-mir-5619, mmu-mir-93, mmu-mir-7064, mmu-mir-686, mmu-mir-664, mmu-mir-7229, mmu-mir-702, mmu-mir-3057, mmu-mir-761, mmu-mir-6994, mmu-mir-7002, mmu-mir-361, mmu-mir-7082, mmu-mir-466b-5, mmu-mir-466c-2,
mmu-mir-3620, mmu-mir-6958, mmu-mir-6345, mmu-mir-5627, mmu-mir-6938, mmu-mir-3099, mmu-mir-1970b, mmu-mir-467a-10, mmu-mir-669a-5, mmu-mir-7669, mmu-mir-7026, mmu-mir-6935, mmu-mir-25, mmu-mir-6946, mmu-mir-12191, mmu-mir-9769, mmu-mir-6900, mmu-mir-1967, mmu-mir-669l, mmu-mir-7075, mmu-mir-466f-1, mmu-mir-693, mmu-mir-8102, mmu-mir-7046, mmu-mir-466d,
mmu-mir-3102, mmu-mir-3064, mmu-mir-5133, mmu-mir-3077, mmu-mir-1938, mmu-mir-6912, mmu-mir-3066, mmu-mir-669k, mmu-mir-6947, mmu-mir-466b-1, mmu-mir-692-2, mmu-mir-6988, mmu-mir-6902, mmu-mir-1945, mmu-mir-467a-9, mmu-mir-7065, mmu-mir-7073, mmu-mir-17, mmu-mir-6911, mmu-mir-467c, mmu-mir-669a-10, mmu-mir-669a-7, mmu-mir-669c, mmu-mir-669a-1, mmu-mir-7031,
mmu-mir-6967-1, mmu-mir-6998, mmu-mir-7219, mmu-mir-466f-2, mmu-mir-5620, mmu-mir-6986, mmu-mir-96, mmu-mir-466c-1, mmu-mir-6927, mmu-mir-669j, mmu-mir-7024, mmu-mir-669d-2, mmu-mir-297c, mmu-mir-7a-1, mmu-mir-6992, mmu-mir-467a-5, mmu-mir-669f, mmu-mir-3473e, mmu-mir-8094, mmu-let-7g, mmu-mir-1898, mmu-mir-669p-1, mmu-mir-700, mmu-mir-6910, mmu-mir-5618,
mmu-mir-19a, mmu-mir-709, mmu-mir-7674, mmu-mir-707, mmu-mir-466l, mmu-mir-3091, mmu-mir-694, mmu-mir-5131, mmu-mir-466h, mmu-mir-6965, mmu-mir-7069, mmu-mir-18a, mmu-mir-669e, mmu-mir-340, mmu-mir-183, mmu-mir-466b-2, mmu-mir-7648, mmu-mir-12202, mmu-mir-30e, mmu-mir-3083b, mmu-mir-103-2, mmu-mir-669a-11, mmu-mir-7071, mmu-mir-467a-3, mmu-mir-669b,
mmu-mir-467a-1, mmu-mir-33, mmu-mir-1933, mmu-mir-128-1, mmu-mir-5134, mmu-mir-5123, mmu-mir-6236, mmu-mir-7027, mmu-mir-1936, mmu-mir-5113, mmu-mir-466a, mmu-mir-466o, mmu-mir-467d, mmu-mir-148b, mmu-mir-669p-2, mmu-mir-467a-2, mmu-mir-1198, mmu-mir-1960, mmu-mir-7650, mmu-mir-207, mmu-mir-6943, mmu-mir-7675, mmu-mir-6956, mmu-mir-7668, mmu-mir-669a-6,
mmu-mir-6920, mmu-mir-5623, mmu-mir-6913, mmu-mir-101a, mmu-mir-466f-3, mmu-mir-692-3, mmu-mir-12185, mmu-mir-5121, mmu-mir-7670, mmu-mir-6418, mmu-mir-301a, mmu-mir-466g, mmu-mir-1982, mmu-mir-7227, mmu-mir-12197

microRNA set: Mbd3
